# Huntington's Disease GSE8762

Organism: Homo sapiens
Source: Enrichr library Disease Signatures from GEO up 2014
Set type: genes differentially expressed in disease samples or models against controls
Resource: http://www.ncbi.nlm.nih.gov/geo/

Genes (300):
ACRV1, ADAMTS19, ADCYAP1R1, ADGRL1, ADGRL2, ADH7, AGTR2, AKAP4, AKT2, ANKFN1, ANLN, ANO5, APOF, ARHGAP1, ARHGAP20, ARMH3, ATAT1, ATOH7, ATXN3L, AXIN2, B3GAT2, BANF2, BBS1, BCL2L11, BEND7,
BHMT, BMP15, BRSK1, C1orf74, C1orf87, C8G, C9orf57, CADM2, CDH19, CDK1, CFAP418, CHMP4C, CIZ1, CLEC1A, CNDP1, CNGB3, COL19A1, COL22A1, CPT1C, CPXCR1, CTXN3, CUBN, CXCL13, CYP8B1, CYYR1,
DBNDD1, DCN, DEFB122, DEPDC7, DGCR5, DGKG, DHRS12, DKK1, DLX6, DNAL1, DRC3, DSC3, DUOX1, DUSP19, DYDC2, E2F5, EBF3, EFCAB5, EGFR, EHHADH, EML1, ENAH, ENKD1, EPCIP-AS1, EPHA7,
EPOR, ERC1, F2RL2, FAHD2CP, FAM181A-AS1, FAM227B, FAM86B1, FAM87A, FAXC, FBXL2, FER1L5, FER1L6-AS1, FHOD3, FIRRM, FLJ32790, FLOT1, FOLH1B, FREM1, GAD2, GALNT13, GARIN6, GMPPB, GPC3, GPR158, GPX3,
GRB10, GRM6, GRM7, GSTA3, H2AC25, H3C1, HECTD4, HOXA7, HOXB5, HOXB9, HOXC9, HSD3B1, HSPB8, IFNA2, IGDCC4, IKBKE, IL12A, IL17RB, IQCF5-AS1, IRGQ, KATNIP, KCNE5, KIAA1210, KIF25-AS1, KLF17P1,
KLHL18, KNG1, KRABD1-AS1, KRTAP9-9, KXD1, LHCGR, LHFPL3-AS2, LINC00269, LINC00299, LINC00305, LINC00319, LINC00458, LINC01620, LINC02880, LINC02905, LMOD1, LOC100130111, LOC100131347, LOC100132025, LOC100289098, LOC100506235, LOC100506379, LOC100506388, LOC100506870, LOC100507201,
LOC100996404, LOC200830, LOC283856, LOC284080, LOC285500, LOC285627, LOC285889, LOC286059, LOC286154, LOC339298, LOC400622, LOC400756, LOC51145, LOC645739, LOC729680, LOXL4, LRRC7, LRRD1, LSM14B, LYZL6, MAFG, MAMLD1, MARCHF11, MCC, MEF2D,
MELTF-AS1, MEOX2, MGAT4C, MIR17HG, MIR31HG, MLXIP, MPPED2, MPZ, MRI1, MYOZ2, MYPN, NAALADL1, NECTIN3-AS1, NKX3-1, NLRP11, NMNAT2, NMRK1, NOX4, NPVF, NPY6RP, NR4A3, NTSR1, NUDT10, NXPE1, ODF4,
OR10A3, OR10A4, OR10A5, OR5V1, OR7A5, OSBPL6, OTUD7A, OTX2-AS1, P2RY1, PAIP2B, PCDH7, PCDHB18P, PCDHB6, PCDHB8, PDE10A, PEX5L, PHAF1, PIP5K1A, PLXNA2, PMS1, PNMA8A, POU3F2, PRELID3A, PRG3, PSD2,
PTCHD4, PTGR1, PXT1, QRFPR, RAI1, RAPGEF4, RASAL2, REN, RGS17, RGS9BP, RHD, RIMS1, RPRM, RSU1, RUBCN, SCGB1D1, SCN8A, SERTAD4BP, SFTA2, SFXN5, SH3GL1P1, SLC2A11, SLC5A12, SLC67A2, SLC7A13,
SLC8A1-AS1, SNORA78, SOCS4, SSX4, ST7L, STYXL2, SUN5, SVOP, SYDE2, SYNGR1, SYNPR, TAF10, TAF7L, TAFA5, TANC1, TBC1D2B, TCF20, TCL6, TFG, TIRAP, TKTL2, TMEM222, TMPO-AS1, TNN, TPCN1,
TRIM48, TRIM60, TTLL4, TUG1, TULP3, TUSC3, U2AF2, UBE2O, UMODL1, UNC5D, UNKL, VAC14, WDR11-DT, WDR76, WFS1, WT1, ZFR2, ZNF154, ZNF17, ZNF333, ZNF488, ZNF549, ZNF570, ZNF677, ZZEF1

Study: GSE8762
